Organism: Mus musculus
Source: miEAA, NPInter precursor

microRNAs (1):
mmu-mir-302a

microRNA set: NONMMUG042092
